cellular response to lipoteichoic acid
Homo sapiens, Harmonizome dataset GO Biological Process Annotations 2015

Any process that results in a change in state or activity of a cell (in terms of movement, secretion, enzyme production, gene expression, etc.) as a result of a lipoteichoic acid stimulus; lipoteichoic acid is a major component of the cell wall of gram-positive bacteria and typically consists of a chain of glycerol-phosphate repeating units linked to a glycolipid anchor. (Gene Ontology, GO_0071223)

Link: http://amigo.geneontology.org/amigo/term/GO:0071223
Set type: biological process

Genes (9):
TLR2 LBP RIPK2 CD36 CCL20 TIRAP TREM2 CD14 TLR4
